# HSFX1 (heat shock transcription factor family, X-linked 1)

Organism: Homo sapiens
Source: ChEA3 tissue library, pancreas
Content: genes co-expressed with the factor in samples of this tissue

Co-expressed genes (300):
BAG6, CLIP2, TOR4A, PCNX3, ATXN7L3, SLC4A2, PTBP1, ATP5MF-PTCD1, ZNF696, SPATA25, ABCD1, MEN1, NTN3, BCL9L, GPR39, LRP5, PNPLA6, DNAAF5, MGAT4B, INPPL1, MEPCE, ADCY6, RP11-958N24.1, RPAP1, HCFC1,
TTYH3, CRAMP1, OPRL1, AKAP1, PEX14, GGN, SKI, ZBTB12, RAVER1, TRAF7, SLC38A12, APLP2, FAM234A, SLC52A2, CHERP, FOXL1, ALX3, C11orf68, PXN, B4GALT2, TMEM63B, FBXL19, ANKRD52, NFRKB, HPCAL1,
SLC1A5, CLSTN1, FGFRL1, PARP4P1, NCDN, GCN1, FZD7, TAS1R3, TMEM250, SHH, RTN4R, TCF3, TAF6, MEX3D, ADAMTSL5, PPRC1, MED12, INTS1, KIF7, UBQLN4, SEPTIN9, MUS81, DNASE1L1, SUFU, EPHB4,
TNRC18, ANKS1A, PRKCSH, KHSRP, GBF1, ZNF646, RPTOR, TM9SF4, C11orf42, ITGB5, DVL2, DELE1, FAM53A, ARHGAP39, PTPN23, EIF3C, SPINDOC, MARVELD1, CDAN1, WDR24, PTDSS2, BAHCC1, PLCG1, TRERF1, PRAG1,
PKD1P1, SCAMP4, TAOK2, PYCR1, NLRX1, UPF1, C1orf226, ATG9A, PDPK2P, SMAD6, PELP1, TMEM94, MLLT1, PLOD1, SMARCD1, MBOAT7, MOGS, PIK3R2, KCTD17, TRIM28, PC, VARS1, WNT7B, PLOD3, CASKIN2,
ORAI1, ZNF282, PFAS, CHST3, ATXN2L, U2AF2, RCC1L, CYFIP1, EFNB2, KLC2, CORO1B, MMS19, CLCN7, NELFB, RP11-504G3.4, PPAN-P2RY11, USP5, CPNE1, NAGA, ADRA1D, POLG, MYO1C, DUSP5P1, SOX12, ESPNL,
PEX10, ASXL1, LBX2, SKIC2, MED22, DCAF7, PHF13, HYAL2, RNF44, RNF123, AP5B1, USP21, NACC1, TAS2R5, CDC42EP2, UNC93B1, ZNF574, CARM1, CCNJL, SLC10A3, SYDE1, USP19, EPHA2, TMEM184B, DPP9,
CDK2, RBM14, TAB1, SH3BP5L, SIX5, PHRF1, ZBTB45P1, GPS1, OGDH, HTR1D, LMNB2, CUL7, MAZ, LAMB2, SMO, CTB-50L17.10, SCAP, GTF2H4, PVR, EHD1, GREB1L, PPP2R5D, SPTBN2, TPCN1, NUMA1,
PLA2R1, RHBDF1, GTF3C2, POLD1, ATAD3A, TAF4, C15orf62, SLC35E2B, HSPG2, SHMT2, SCAF1, ATG2A, SMPD4, SAMD1, PRRC2A, FSCN1, PPP1R26, SNX8, SHC1, BMP7, AJUBA, NAB2, AAAS, TMEM129, RPS6KA4,
MAML1, SELENON, SNRNP200, TMEM132A, RIN1, ZNF341, TNPO2, NCOR2, FRMD8, SLC19A1, ENTREP3, SLC20A1, TNFRSF10B, NGEF, CERS2, SLC25A10, ZNF408, TBL3, BCORL1, PHETA1, DPP3, EFNA2, PLCD3, CANT1, ZC3H7B,
UBA1, FIZ1, CRAT, RP11-762B21.5, DHX37, HGH1, OMP, PIGO, NAA40, DDX54, ZSWIM3, DNAJC11, ABC13-48559800H2.1, TIMELESS, EPHA7, AC008746.5, NRP2, ALG12, RXFP4, PEDS1-UBE2V1, LIMK1, TSSK5P, AP2A1, SSTR5, RFX1,
AC011530.4, NUP188, PIAS3, FOXK2, ELFN2, TUT1, USP32P3, RP13-39P12.2, NCLN, MYBBP1A, CHST14, PYGB, ARMC7, ATP13A2, EIF4G1, NOL6, HOXA13, PKDCC, H3-4, MOV10, ZNF768, TMEM201, TFE3, PGAP6, NADK
